Organism: Homo sapiens
Source: Harmonizome dataset DepMap CRISPR Gene Dependency
Set type: cell line
Association: gene-cell line associations by sensitivity of cell line to gene knockdown
Measurement: relative cell proliferation

Genes (302):
MSL3, SHMT1, ACVR1B, POC1B, TASOR, HGH1, ETS1, EHHADH, LPCAT4, CHP1, MGLL, SLITRK3, MORC2, DUS3L, FITM2, TBC1D20, CALN1, DYNLT1, RBBP7, PDS5B, PUM3, AKIP1, DNAL1, FGF21, SLCO1C1,
SEBOX, KLF10, TPST1, NR1H2, DERL1, ELK3, C2CD3, CHD1, RFPL3, SEZ6, TMEM69, PTH, GALNT18, TXNDC16, FOXN1, SPRING1, EGLN2, LAPTM4B, TMEM87A, PLA2G12A, MSH4, DHX57, FAM222B, KAT14, OTOP2,
TRIM33, HAT1, CCDC74B, SEPTIN2, PPP1R13B, VKORC1L1, CEP68, BCAP31, MYSM1, ZNF705B, TRIM54, PPP1CC, ETV6, ACVRL1, DERL3, MATK, KLK14, OR2M3, CAMKV, POMGNT1, PRDX1, PPIP5K2, PASK, SLC22A25, MCTS1,
ZEB1, ZFAND6, GALNT16, SPANXN5, KLF7, DYNC1LI1, PTPN1, AAAS, PAK2, TMEM174, OR52N5, CTH, AGRP, KLHL3, SH3RF2, MPHOSPH8, APOLD1, JHY, DCLK2, OR51S1, RTN4, TEAD4, CDV3, SCHIP1, SLC5A9,
SFRP4, DHRS13, NLGN1, NEK8, EMC6, PEA15, UBE2T, NLRX1, ERBIN, GPBP1L1, PER2, ANP32B, GGT6, IPO8, DOCK7, IPO5, TMEM119, NELL2, BAZ1A, ZFHX4, DPH2, FTMT, NAA80, CTRB2, SNX7,
ATP6V0E1, KCND3, KCTD7, LMAN2, DNAJC24, FANCG, ZKSCAN7, THRA, GALP, RNASEH2A, BRD7, SIX4, BCAR1, EGR2, MTMR14, RAB18, CXCL17, TUBB2A, PLAAT4, FAAH2, CDPF1, DPH6, UBE2V2, PROB1, CCDC106,
FANCI, RAF1, HPDL, IGFL2, TAGLN2, RND2, CCNG1, ATP2B1, SLC66A2, CDH12, SMAD1, KIAA1328, TLCD1, IFT27, LIN37, ITGA5, IL38, PRXL2A, G6PD, OR2M5, CRK, BRAF, KRT71, TMEM108, UBE3C,
PINX1, FMN1, ALCAM, NLRP13, RESP18, RDH8, CHTOP, UBE2G2, CLDN16, OXSM, MKRN3, ANKS1A, FZR1, TBC1D28, ELMO2, RNASEH2C, ATMIN, RETREG3, PPHLN1, SEMA4A, MROH7, AK1, TIMM17A, CYS1, AMHR2,
CFAP144, DIAPH1, UNC119, GABRB3, METTL15, F11R, DHX29, SLC27A3, EVA1A, AP3B1, CUX2, PTBP3, RAB40B, AKIRIN1, CMTM2, ARMC9, CCDC144A, SREBF1, DPH1, HSPA14, ADAT2, ZNF70, HLA-C, EPSTI1, GJD2,
TMEM208, TMEM41A, TAL2, SP1, GABRB1, USP1, ZFP41, EXOC4, SLX9, ARL10, PLS1, PSME3, ARMC6, INPP5K, ACACA, CYB5B, CEP120, DKKL1, MPP3, ZNF526, PDCD6, SLC45A2, PKIA, CANT1, ICMT,
EMC2, DCPS, ADHFE1, BDH2, TEP1, ACSL3, KRT6A, TIPARP, MICAL1, HSD17B3, ZFP36L1, COL11A1, PRB2, OR51B4, SMAD4, YIF1B, ACRBP, VAMP1, CRIPT, RNF6, FAF1, FOXM1, EPHA10, GANC, DUSP12,
E2F3, TMEM198, ZNF691, DNTTIP1, GFAP, OR4X1, CYP2A13, AP5S1, POLE3, PMFBP1, COL7A1, MAGI1, PGLS, PRG3, RIMS3, TTC21A, FNBP1, GDI2, P2RY1, NTAQ1, ZCWPW2, CEPT1, TNFRSF4, NOS1AP, NUP42,
DPH7, HEMK2

Gene set: HEYA8
cell line derived from ovary (Cancer Cell Line Encyclopedia)
Link: https://depmap.org/portal/cell_line/ACH-000542
